Regulation of TLR by endogenous ligand
Homo sapiens, Harmonizome dataset Reactome Pathways 2024

Link: https://reactome.org/PathwayBrowser/#/R-HSA-5686938
Set type: pathway
Association: protein-pathway associations from curated pathways
Measurement: association by literature curation

Genes (22):
APOB CD14 CD36 FGA FGB FGG GSDMD GSDME HMGB1 LBP LY96 S100A1 S100A8 S100A9 SFTPA1 SFTPA2 SFTPD TLR1 TLR2 TLR4 TLR6 TLR7
